# positive regulation of axon extension

Organism: Mus musculus
Source: Gene Ontology annotations
Aspect: biological process
Evidence codes: IBA biological aspect of ancestor; IDA direct assay; IEA electronic annotation; IGI genetic interaction; IMP mutant phenotype; ISO sequence orthology; ISS sequence or structural similarity

Any process that activates or increases the frequency, rate or extent of axon extension.

Genes annotated directly (24):
- Cdh2 (cadherin 2): involved in, IMP PMID:25496840; IEA
- Cdh4 (cadherin 4): acts upstream of or within, IDA (positively regulates axon extension) PMID:14586016 | involved in, IEA
- Fn1 (fibronectin 1): acts upstream of or within, IDA (occurs in main olfactory bulb) PMID:12879062
- Golga4 (golgin A4): involved in, IEA; ISO
- Gsk3b (glycogen synthase kinase 3 beta): acts upstream of or within, IGI with Srf (occurs in hippocampal neuron; positively regulates axon extension) PMID:24623780; IGI with Vcl (occurs in hippocampal neuron; positively regulates axon extension) PMID:24623780
- Islr (immunoglobulin superfamily containing leucine-rich repeat): involved in, IBA
- Islr2 (immunoglobulin superfamily containing leucine-rich repeat 2): involved in, IMP PMID:19755105; IBA
- Jup (junction plakoglobin): involved in, IMP PMID:25496840
- L1cam (L1 cell adhesion molecule): involved in, ISS; ISO
- Limk1 (LIM domain kinase 1): acts upstream of or within, IGI with Rnf6 (positively regulates axon extension) PMID:16204183
- Map3k13 (mitogen-activated protein kinase kinase kinase 13): involved in, IMP PMID:27511108
- Mapt (microtubule-associated protein tau): involved in, ISS; ISO
- Ngf (nerve growth factor): acts upstream of or within, IDA PMID:18052984; IMP (positively regulates axon extension) PMID:8861722
- Ntn1 (netrin 1): acts upstream of or within, IDA PMID:10704383 | involved in, ISO; IEA
- Pou4f2 (POU domain, class 4, transcription factor 2): involved in, IMP PMID:10357904
- Rufy3 (RUN and FYVE domain containing 3): involved in, IDA PMID:24720729
- Sema7a (sema domain, immunoglobulin domain (Ig), and GPI membrane anchor, (semaphorin) 7A): acts upstream of or within, IDA PMID:12879062 | involved in, ISS; IEA; ISO
- Shtn1 (shootin 1): involved in, ISS; ISO
- Srf (serum response factor): acts upstream of or within, IGI with Gsk3b PMID:24623780; IGI with Vcl PMID:24623780; IMP (occurs in hippocampal neuron; positively regulates axon extension) PMID:24623780
- Tnfrsf12a (tumor necrosis factor receptor superfamily, member 12a): acts upstream of or within, IDA PMID:14573547
- Trpv2 (transient receptor potential cation channel, subfamily V, member 2): involved in, IMP PMID:20357111
- Twf2 (twinfilin actin binding protein 2): involved in, IEA; ISO
- Vim (vimentin): involved in, IMP PMID:25496840
- Zfyve27 (zinc finger, FYVE domain containing 27): involved in, IMP PMID:24251978; IBA

Genes annotated directly: involved in, ISO (18):
Cyfip1, Dbn1, Arhgap32, Eif4g2, Lrp1, Ep300, Eif2b2, Fxn, Ndel1, Macf1, Apoe, Smurf1, Ctnnd2, Adcy10, Ilk, Pak1, Cdkl5, Myo5b

Genes annotated directly: involved in, ISO; IEA (7):
Adnp, Anapc2, Disc1, Gdi1, Map1b, Pafah1b1, Trpc5

Further genes annotated to more specific terms (8):
- Bmpr2 (bone morphogenetic protein receptor type 2)
- Nrp1 (neuropilin 1)
- Sema5a (sema domain, seven thrombospondin repeats (type 1 and type 1-like), transmembrane domain (TM) and short cytoplasmic domain, (semaphorin) 5A)
- Ntrk3 (neurotrophic tyrosine kinase, receptor, type 3)
- Megf8 (multiple EGF-like-domains 8)
- Cxcl12 (C-X-C motif chemokine ligand 12)
- Vegfa (vascular endothelial growth factor A)
- Dscam (DS cell adhesion molecule)

Identifier: GO:0045773
Synonyms: up regulation of axon extension; up-regulation of axon extension; upregulation of axon extension
Parent terms: is a positive regulation of cell growth; is a regulation of axon extension; is a positive regulation of developmental growth; is a positive regulation of axonogenesis
Regulates: positively regulates axon extension
Child terms with annotated genes: positive regulation of axon extension involved in regeneration (2); positive regulation of axon extension involved in axon guidance (7)
